Organism: Mus musculus
Source: PathWhiz, Enrichment Map gene sets
Note: members projected from human orthologs

Genes (28):
- Cbr1 (carbonyl reductase 1)
- Prxl2b (peroxiredoxin like 2B)
- Alox8 (arachidonate 8-lipoxygenase)
- Ptgs2 (prostaglandin-endoperoxide synthase 2)
- Alox12b (arachidonate 12-lipoxygenase, 12R type)
- Cyp2j6 (cytochrome P450, family 2, subfamily j, polypeptide 6)
- Lta4h (leukotriene A4 hydrolase)
- Cyp2u1 (cytochrome P450, family 2, subfamily u, polypeptide 1)
- Alox15 (arachidonate 15-lipoxygenase)
- Akr1c18 (aldo-keto reductase family 1, member C18)
- Cyp2b10 (cytochrome P450, family 2, subfamily b, polypeptide 10)
- Ptgs1 (prostaglandin-endoperoxide synthase 1)
- Ltc4s (leukotriene C4 synthase)
- Gpx1 (glutathione peroxidase 1)
- Cyp4f18 (cytochrome P450, family 4, subfamily f, polypeptide 18)
- Ggt1 (gamma-glutamyltransferase 1)
- Cyp4a32 (cytochrome P450, family 4, subfamily a, polypeptide 32)
- Cyp2e1 (cytochrome P450, family 2, subfamily e, polypeptide 1)
- Alox12 (arachidonate 12-lipoxygenase)
- Cyp2c65 (cytochrome P450, family 2, subfamily c, polypeptide 65)
- Cyp4f17 (cytochrome P450, family 4, subfamily f, polypeptide 17)
- Tbxas1 (thromboxane A synthase 1, platelet)
- Ephx2 (epoxide hydrolase 2, cytoplasmic)
- Ptges (prostaglandin E synthase)
- Ptgds (prostaglandin D2 synthase (brain))
- Cyp4f15 (cytochrome P450, family 4, subfamily f, polypeptide 15)
- Ptgis (prostaglandin I2 (prostacyclin) synthase)
- Alox5 (arachidonate 5-lipoxygenase)

Pathway: Mefenamic Acid Action Pathway
Identifier: PW000261
